Organism: Homo sapiens
Source: Probes & Drugs

Targets (17):
- GABRB1 (gamma-aminobutyric acid type A receptor subunit beta1): biochemical pActivity 5.56
- GABRG1 (gamma-aminobutyric acid type A receptor subunit gamma1): biochemical pActivity 5.56
- GABRE (gamma-aminobutyric acid type A receptor subunit epsilon): biochemical pActivity 5.56
- HTR2B (5-hydroxytryptamine receptor 2B): biochemical pActivity 5.76
- GABRQ (gamma-aminobutyric acid type A receptor subunit theta): biochemical pActivity 5.56
- GABRA1 (gamma-aminobutyric acid type A receptor subunit alpha1): biochemical pActivity 5.56
- GABRB3 (gamma-aminobutyric acid type A receptor subunit beta3): biochemical pActivity 5.56
- GABRD (gamma-aminobutyric acid type A receptor subunit delta): biochemical pActivity 5.56
- GABRB2 (gamma-aminobutyric acid type A receptor subunit beta2): biochemical pActivity 5.56
- GABRG3 (gamma-aminobutyric acid type A receptor subunit gamma3): biochemical pActivity 5.56
- GABRG2 (gamma-aminobutyric acid type A receptor subunit gamma2): biochemical pActivity 5.56
- GABRP (gamma-aminobutyric acid type A receptor subunit pi): biochemical pActivity 5.56
- GABRA4 (gamma-aminobutyric acid type A receptor subunit alpha4): biochemical pActivity 5.56
- GABRA5 (gamma-aminobutyric acid type A receptor subunit alpha5): biochemical pActivity 5.56
- GABRA2 (gamma-aminobutyric acid type A receptor subunit alpha2): biochemical pActivity 5.56
- GABRA6 (gamma-aminobutyric acid type A receptor subunit alpha6): biochemical pActivity 5.56
- GABRA3 (gamma-aminobutyric acid type A receptor subunit alpha3): biochemical pActivity 5.56

Compound: Al11
